Armadillidium vulgare: curated Gene Ontology annotations
Source: UniProt-GOA
Evidence codes: IDA direct assay; ISS sequence or structural similarity; TAS traceable author statement

extracellular region (cellular component, GO:0005576)
- PDH (Pigment-dispersing hormone peptides): located in, ISS

neuropeptide hormone activity (molecular function, GO:0005184)
- P83627 (Vitellogenesis-inhibiting hormone): enables, TAS PMID:10480992

defense response to Gram-positive bacterium (biological process, GO:0050830)
- Q64HC7 (Armadillidin): involved in, IDA PMID:15752546

neuropeptide signaling pathway (biological process, GO:0007218)
- P83627: involved in, TAS PMID:10480992
